Organism: Homo sapiens
Source: ChIP-Atlas target genes
Method: ChIP-seq peaks within 1 kb of the transcription start site, averaged over public experiments; at most 1,000 genes are listed

Genes ranked by mean peak score (1000):
SELENOW, RPL27, UBC, CASC3, ZMPSTE24, CCDC97, TCF3, RBM3, YJU2, PRMT2, IQCH, AAGAB, ZNF233, ZFP28, WASHC2A, BRPF1, POLK, CERT1, STRA8, HSPE1-MOB4, HSPE1, HSPD1, RPS14, RRP15, PHF5A,
ACO2, TMEM222, HES1, WASHC2C, PSMF1, H2BC26, H2AC25, ZNF335, ENDOV, CLTC, MTHFD1, NCOA3, NFKBIL1, ATP6V1G2, TAGLN2, GBA1, CNIH3, STAT6, CATSPERG, EIF1, FAM168A, TAF9, RAD17, AK6, NAGK,
SOX8, LMF1, PSMD9, HPD, HOXB13, NUP155, NOP16, HIGD2A, MC1R, KCTD9, CDCA2, DST, MRPL39, LRP6, RPL37, BRWD1, UBA52, ZNF581, LSR, CCNI, REXO4, ICE1, NUMBL, RAB11A, IQGAP3,
MRPS31, CD55, NME1-NME2, NME1, GSPT1, LARP1, PAFAH2, CPPED1, CAST, PPP5D1P, CALM3, SPDYE14, SPDYE10, ANKRD36C, ZNF565, ZNF146, PRKAB2, CHD1L, NEIL1, BLOC1S1, CRBN, NUF2, GTF2H4, NOTCH2NLA, CDC42,
DYRK1B, PLD6, NOTCH2NLC, DDT, TAMM41, PCSK1N, POLR2J3, ERBB3, C12orf75, RSRP1, MAP1LC3C, ERLIN2, SMG7, ZBTB45, GPR137, KDM5A, INO80C, CCDC77, ARFGEF2, TUBA1A, DISC1, SH2B3, UBB, SYNC, MMUT,
CENPQ, LTA4H, CDKL2, MDGA1, ZFYVE1, PRRC2B, NOTCH2, NDUFS3, KBTBD4, GET4, RBM42, ATG101, DDTL, ZNF566, GABARAP, INKA2, DDX20, ASXL1, KNTC1, EIF1AD, BANF1, ATG4C, PROSER3, IPO4, ZNF829,
ZNF568, SFSWAP, GTF3C6, DDX42, CCDC47, TTC4, STX16, USP31, SPACA6, MLH1, EPM2AIP1, GTPBP3, COQ8B, GNAI3, TRIP4, RBFOX2, ARHGAP28, SMPD4, MZT2B, GAL3ST4, BHLHE40, NDUFS7, ADGRE5, TRDMT1, LAMTOR5,
MZT2A, PPT1, CHEK1, CCDC88A, BAG6, TMEM87A, GANC, TRIM37, ITGB1BP1, CPSF3, HNRNPD, ZNF292, SNAPC3, FAM234A, CCNT2, GNB2, PARP4, CCNL1, PINX1, MAZ, METTL2A, PRDX1, ZCCHC24, ZNF805, PAXBP1,
PAFAH1B2, RAD52, ETS2, IGDCC4, COPS7A, ANKRD36, ZNF529, PAK1IP1, C6orf52, AP2B1, MARCHF6, SLC15A4, TM2D1, USPL1, HMGB1, ZNF302, DRG2, WDR43, ZNF503, NOTCH2NLB, FASTKD4, KDM3A, OXNAD1, LAMP1, DPH3,
RPS7, LRFN3, FBXO17, TOB2, NRAS, DYNC2I2, ZNF383, RPS19, DDX3X, SSBP1, ZNF561, SEC11A, S100A2, TMEM131, SETD1A, DHDDS, KDM5C, GOLGA3, RBSN, SPOP, ANO8, ZNF227, IKZF5, ACADSB, SNRPE,
SNIP1, GTF2H2C, BIRC5, YWHAB, PRELID2, PEX3, MRPL16, ADAT2, WDR20, UBE2Q1, STARD4, HSP90AA1, CAPNS1, ANKRD12, BPHL, IFRD2, UBE2Z, TMED1, GRK6, EDC3, ATF4, INVS, ERP44, DPP9, CNTROB,
ADAM15, SCAF1, RNF34, GPRC5A, MARS1, ARHGAP9, PPP2CA, OGG1, HEXA, SLC36A1, EIF4A3, C1orf21, UBE3B, GEMIN8, S100A4, SPAG9, HAUS5, USP35, TSHZ2, KCTD21, SLC25A53, ANKRD28, AP3M2, PEF1, FEM1B,
RIMOC1, WTAP, SOD2, IMMT, HUS1, FAR1, CIC, ATF7-NPFF, ATF7, AHCYL2, PEMT, GTF2H2, MDM4, CZIB, C6orf89, SEC13, ZNF391, RECQL, GOLT1B, SLC33A1, LYPD5, TSC1, PRCP, MRPL24, GFI1B,
DDIAS, DCP1A, EIF2S3, PRPSAP1, DNAH2, CLPTM1, MARCHF7, ZWILCH, RPL4, MAP3K21, TMEM242, ZNF382, MRPL55, HCFC2, GLT8D2, ADPRS, SRCAP, RBM28, LOC730183, FBXL19, TPM3, TBC1D30, PIGW, MYO19, KCNH2,
GNS, FOXN2, XKR6, GTF3C5, CSTF2T, RHOBTB1, POLR3B, PEPD, FAAP20, CACTIN, USP32, RABAC1, POLG, RUVBL1, PDAP1, BUD31, AVPI1, SETD4, SECISBP2L, PHF12, HPS5, HIBCH, GTF2H1, NOLC1, MED23,
MARCHF8, ZBTB37, TEX19, ZSWIM9, PPP1R18, MRPS18B, LIG1, KIFBP, SMYD5, PARP2, KMT2D, ATAD2, DNAJC9, ULBP1, ZNF260, SND1, CMSS1, CHRFAM7A, ZNF790, TMEM52, PRC1, NEURL2, CTSA, CCNT1, ATP8B3,
HEXIM2, CDC14A, RDX, EXOC2, RPL26, METTL2B, AJUBA, INTS12, GSTCD, FAAP24, CEP89, TNFAIP8, SYT7, GTF2H2C_2, DDX41, ZFP82, SERTAD3, MFSD1, RAC1, KPNB1, FANCF, VIM, DCP1B, NUP133, C10orf88,
USE1, TFPT, PRPF31, AGA, MRPS35, TPK1, MRPL27, EME1, ZNF793, RBL1, ACBD3, TMBIM6, STAT3, SLC25A35, RNPS1, SKIDA1, KLHL26, ZSCAN30, XPNPEP3, UCP2, ST13, CAMK2N1, C2CD5, TMEM102, H4C8,
VEZT, NR2F1, IFNAR1, FGD6, WDR13, PIK3R3, LMNB1, GSE1, GAGE8, GAGE2E, GAGE2D, GAGE13, PCOTH, MIPEP, HEXIM1, ZKSCAN3, SLC35B2, PRRT4, ZNF446, ZNF358, POLDIP3, RAB5A, KMT2A, EFHB, AP1G2,
STXBP3, MYO3A, CYB5R3, WASF2, COASY, CNTRL, C5, ARL6IP1, TBC1D19, THRAP3, GINS1, SAMD4B, SCN9A, RNF14, RACGAP1, SPRING1, SLC25A51, RNFT2, ZNF76, SMG8, LOC101928764, GNAL, CFAP298-TCP10L, CFAP298, ABCB10,
SMG5, MUC1, MAN2C1, BRF2, ZNF471, SLC25A45, ROPN1L, ITGB3BP, FUT4, EFCAB7, VPS26C, SCAPER, DNAJB12, TRIM46, KRTCAP2, MTF2, PNMA2, PDCD6, GPX1, DPYSL2, CYP20A1, CIMIP5, ARPP19, WDR62, THAP8,
ZBED11, ARSA, TTC1, LGALS1, DCAF10, MRPL38, MOB3A, IZUMO4, TTLL12, SIRT1, TDRKH, PLK3, FOXD2, ERAP1, LATS1, C19orf33, TXLNB, GGNBP2, EGFLAM, UNC13B, SMDT1, LRRFIP2, ZMYM6, SLC24A1, RPL5,
INTS14, ZNF571, ZNF540, RCCD1, TNPO3, SERINC1, PMP22, PKIB, ECE1, SLC27A4, ZNF654, RNF125, MYL12B, LRRC57, HAUS2, COL1A1, CGGBP1, CCDC59, MTMR9, SRFBP1, PWP1, WHR1, HNRNPUL1, DXO, IFT38,
EXD2, RPS4X, COX20, RBBP5, HMGA2, GABPB2, HNRNPA1L2, ESD, BCAT2, TAP1, RAD51, PSMB9, GET1-SH3BGR, GET1, ZSWIM7, TTC19, RTF2, RIF1, BAIAP2, LUC7L2, CNOT4, CAP1, CDC73, ZER1, ITSN1,
DR1, CRYZL1, SUPT3H, SOCS1, RPS26, PLEC, CARS2, ABCC10, ZZEF1, STX18, SMARCAL1, SETD5, FNTB, CYB5D2, CALM2, SNRNP200, RSPH3, PTRHD1, CENPO, CCNE1, SOX12, MED20, DENND4A, UQCC6, BYSL,
MCRS1, ACAA2, SF3A3, TRABD, SLC35E2B, PMVK, MICU1, KMT5A, SIRT5, FUT1, AFF4, ZNF180, SDE2, COL6A1, DYNLT1, TRIP6, ZNF461, SYNCRIP, KANSL3, ZNF140, RAB5B, KIFC1, BCL9, KCNA2, FBXO27,
SUGT1, KAT6B, ZNF524, TRNAU1AP, TOMM40, TM9SF4, RP2, FIZ1, ARNT, ZNF773, CYCS, ZNF862, TRAK2, STRADB, DHX33, ATRIP, ZKSCAN2, SRSF11, MPHOSPH10, MCEE, LRRC40, GAS2L1, GABARAPL1, MMGT1, DNAJC16,
ZNF337, SLF2, RPL37A, CDC20, NR1H3, KIAA1586, EXOSC10, ACP2, USP15, BPTF, BECN1, SPSB1, OSER1, MAP3K3, ELAVL3, BASP1, STK40, ARHGEF1, ZNF546, ERBIN, RASSF4, PPP3CB, PIM1, CCAR2, HAPSTR1,
ZFP30, TMED7-TICAM2, TMED7, MARK1, UBR2, NDUFS4, CNPY3, CAVIN1, ITFG2, ATXN7L2, UFC1, PPP4R3A, DPF1, DNAJC13, ZBTB40, USP30, UCHL5, RO60, CBX2, ZNF567, FUBP1, DYNC1I2, DNAJB4, PLP2, CRTC2,
BORCS5, TTC33, STX11, DRC8, CCNG2, ANP32E, TXNDC17, TGFB3, KIAA0753, EPHX4, PHF20, OBSL1, INHA, SCFD1, PRRG2, NOSIP, NDUFB3, HYCC2, FBXW7, SDHAF3, IPO13, HMGN3, UBE2B, TRAPPC9, SMAP2,
PKM, NOL12, LMAN2, CDKL3, WNT10B, STMP1, DLK2, C3orf52, WBP4, TDP2, LTN1, ELF1, ACOT13, ZNF584, ZNF624, RET, KCTD7, FMC1-LUC7L2, FMC1, ZNF621, SNAP29, PI4KA, GOLGA5, CREBL2, ZNF585B,
TRIB3, PPIP5K2, GIN1, FRA10AC1, COX16, ZNF606, PLK4, EVI5L, CCNDBP1, ZNF48, PTCH1, KLHL20, ZNF142, KCTD5, ERCC5, BCS1L, RNF187, PCID2, MRPL40, HIRA, CUL4A, RTL8A, RPS27L, TEFM, BLOC1S2,
SAYSD1, KHDRBS1, TOMM40L, MRNIP, LNPEP, GINS3, FAM76B, CEP57, CYP4F11, IRF9, HNRNPL, YEATS4, THYN1, C15orf61, ALDOA, ACAD8, WDR74, MYL6, UGP2, TRMT1L, SWT1, SEPTIN7, NME6, NME2, TXNL4A,
SLC20A1, SH2D3A, RBFA, PRKAR1A, KDSR, GARRE1, CRIP2, DYNLT2, LRRC59, ERMARD, ZNF573, TADA1, MCM7, AP4M1, ZNF229, PSMB6, PFKL, LRFN1, ING4, CADM4, ZSCAN22, ZNF527, VPS33A, SKIC2, RNF207,
NELFE, BRMS1L, TBC1D15, RFC2, RABGAP1L, MTMR4, LOC112694756, CBR3, PRDM6, POLI, H4C15, H4C14, SYCE2, LEMD2, CD2BP2, GMPR, DHX40, C10orf143, WAC, METTL1, HNRNPA0, EEF1AKMT3, UBE2A, RPL22, KATNA1,
TOP6BL, MAX, ILF3, TNK2, HOXC5, ZNF850, RETREG2, PKNOX1, FBXO22, CNPPD1, CLPB, VWA7, TIMM50, SPACA9, PPIL1, AK8, WSCD1, SARM1, R3HCC1L, NEBL, ZNF345, USP45, SPRED1, SLC38A1, NLE1,
MDM2, HRH2, HMGCLL1, SENP8, PCIF1, MYO9A, DDX39A, COMTD1, SCAMP4, HDAC4, FAM227B, DTWD1, DOCK11, CHMP7, ADAT3, PPP1R37, NAA80, MECR, HYAL3, APH1A, AP1G1, TUBA1C, THAP1, MED10, AGRN,
ZNF181, MXD3, LRFN4, DCTN2, CSRNP2, COL4A4, COL4A3, CAMK4, TSLP, SLC25A24, MINDY2, WSB1, RCBTB2, CNDP2, CENPS-CORT, CENPS, ODAD2, SIGMAR1, PPP2R5B, ICE2, CDK4, ADAMTSL2, SMAD2, RNF38, RNF32,
PLK5, NHEJ1, MIB1, HBS1L, SUGCT, RCOR3, PRR14, MTO1, MPLKIP, MBD2, IGFL4, GORAB, CDIP1, SH2D6, MED26, BLOC1S5, ZNF839, XPO1, VIPAS39, UPF2, SH2B1, RTN4, AP1M1, AHSA1, VARS1,
RPLP2, FAAH, EXO1, CCDC8, AHNAK, SMG9, NCAPH2, LMF2, CPOX, ADPGK, ACAD9, WDR27, SYNPO2, PIK3R1, CLCC1, C6orf120, UBIAD1, RNF43, MRPL4, UQCC4, TXNDC11, PICALM, EFCAB14, AURKB, ANGEL2

Factor: KLF7 (KLF transcription factor 7)
